# primary ciliary dyskinesia 32

Organism: Drosophila melanogaster
Source: Alliance of Genome Resources disease annotations
Evidence codes: IEA electronic annotation

A primary ciliary dyskinesia that is characterized by autosomal recessive inheritance with near absence of radial spokes, respiratory distress in term neonates, impaired mucociliary clearance, chronic respiratory infections, bronchiectasis, and infertility and has material basis in homozygous or compound heterozygous mutation in the RSPH3 gene on chromosome 6q25.

Associated genes (1):
- Rsph3 (Radial spoke head protein 3): implicated via orthology, IEA based on RSPH3 (Hsa)

Identifier: DOID:0110603
Synonyms: CILD32; CILIARY DYSKINESIA, PRIMARY, 32, WITHOUT SITUS INVERSUS
Parent terms: is a primary ciliary dyskinesia
